ZBTB37 (zinc finger and BTB domain containing 37)
Homo sapiens, TransmiR v3, ChIP-seq

Level 1: binding at a predicted promoter (6):
- hsa-mir-12136
- hsa-mir-4485
- hsa-mir-4793
- hsa-mir-6516
- hsa-mir-6769a
- hsa-mir-7-3
